Organism: Macaca mulatta
Source: Gene Ontology annotations
Aspect: biological process
Evidence codes: IEA electronic annotation

Genes annotated directly (2):
- NEDD4 (NEDD4 E3 ubiquitin protein ligase): involved in, IEA
- NR3C1 (nuclear receptor subfamily 3 group C member 1): involved in, IEA

GO term: nuclear receptor-mediated glucocorticoid signaling pathway
A nuclear receptor-mediated signaling pathway initiated by a glucocorticoid binding to an intracellular receptor of the nuclear receptor protein family, and ending with regulation of a downstream cellular process, e.g. transcription.
Identifier: GO:0042921
Synonyms: intracellular glucocorticoid receptor signaling pathway
Parent terms: is a nuclear receptor-mediated corticosteroid signaling pathway
